# bile duct epithelium

Organism: Homo sapiens
Source: Harmonizome dataset TISSUES Text-mining Tissue Protein Expression Evidence Scores
Set type: tissue
Association: protein-tissue associations from automated text-mining of biomedical literature
Measurement: association by text-mining

The irregularly shaped proliferating bile ducts are lined by normal cuboidal epithelium. (BRENDA Tissue and Enzyme Source Ontology, BTO_0000417)

Genes (475):
KRT19, SCTR, SLC10A2, KRT7, ABCB4, PRKCSH, CFTR, PKHD1, AFP, GPBAR1, PCNA, AQP1, SLC10A1, PPFIBP2, ABCC3, ALB, NR1H4, SEC63, AQP8, ONECUT1, ABCB11, SLC4A2, FOXL1, HNF1B, ALPG,
ALPL, ALPP, PROM1, EPCAM, S100A4, NOTCH2NLA, NOTCH2, CLDN7, ABCC2, GCFC2, ATP8B1, GGT1, PROX1, TGFB1, IGDCC4, SOX9, CDH1, IL6, SLC51B, GOT1, KCTD9, CTSF, GRHL2, NOTCH1, RHBG,
PKD1, GGT2P, VEGFA, GOT2, ITGA6, BUD23, KRT8, JAG1, MUC1, ADCY8, RHCG, CD34, PSMD10, CLTC, NPS, ADCY6, NISCH, CLDN1, IGLV1-47, PKD2, VEGFC, SLC51A, MIR95, FABP6, SST,
MAP3K2, TNFSF10, CASP3, KRT20, HRH4, SSTR2, ADCY2, SOX17, HNF4A, PTGS2, SLCO4A1, SLCO1C1, AKT1, TNF, ABAT, AGR3, TLR4, CDC25A, PRLR, BAX, AGRN, MET, TGFBR1, ICAM1, HLA-E,
TP53, TRPV4, NCAM1, KRT18, ITGB6, GABRP, STAT3, HES1, TGFBR2, CDH22, HNF1A, SULT1E1, MSR1, AANAT, IL12A, SSTR5, FBLN2, GPC6, WNT3A, CD40, CD44, CCN2, CCND1, SLC4A4, AGR2,
IFNLR1, P2RX4, NHERF1, MAB21L2, BCL2, CASP8, SSTR1, GSTA3, ZNHIT2, MIR98, GSTA4, GSTA2, NPNT, AQP12A, TNFRSF10A, CFC1, GSTA1, ATP6V0A1, USP14, P2RY2, ITGB4, ANXA5, EGFR, TJP1, GRP,
HPCAL1, TNFRSF21, THY1, DPP4, GCG, IL12RB2, IL10RB, VCAM1, SLC15A2, GLP1R, PKM, L1CAM, CYP8B1, HLA-A, SMAD2, MAPK3, WNT7B, CSRP2, SND1, XIAP, RHCE, BCL2L1, IGF1R, MAT1A, SSTR3,
SLC25A16, COL9A3, COL8A1, ABCC4, HGF, S100P, EPHA8, TBX3, FOXA2, KLB, IGKV3-20, E2F1, SLC15A3, SRC, CD4, ADH6, HRAS, CDKN2A, FKBP7, FKBP9, FN1, AOPEP, DEFB1, LAMB1, SRY,
ESR2, FKBP6, CD40LG, RIPK4, TNFRSF12A, HDAC6, KRAS, DLAT, DLK1, ANXA4, NRAS, FKBP3, CD68, MIB1, LAMB2, IGF1, NR5A2, BIRC3, ONECUT3, MYD88, RHD, SPP1, SHANK1, ESR1, HRH3,
PDSS1, GSTP1, RPS6KB1, SLC5A1, CXCR6, B2M, PDGFB, CCK, DNTT, NR0B2, IKBKG, CCKAR, SFN, ANXA1, AQP4, CA2, CYP7A1, TYRO3, SDC1, TAT, PTCH1, AQP6, SERPINA3, NOTCH4, MMP7,
MTOR, PSMC6, SLC15A4, RIPK3, CYP2B6, MMP9, SLCO1A2, SLC9A2, HLX, SLC9A9, CDKN1B, MIR93, CXCL16, RNASEH2A, RAB25, HMX1, SHANK2, CAMK2B, MAML1, FKBP10, MMP2, CRY1, MAP3K8, LRG1, FASLG,
ITGB2, PKLR, GOPC, GGA3, CDK2, NAT1, AMBRA1, IFT88, ROS1, PARP1, EIF4E, MGAT5, TFF1, CASP9, SHC2, EZH2, ASPH, ZSCAN18, RRM2B, NUPR1, NAE1, SPRR2A, CALM3, CALM2, ASXL1,
CALM1, WNT3, CFLAR, WNT2, MIR21, RHOC, CCN3, RASGEF1A, SMAD4, NOS2, GPR55, RAD51AP1, CASP4, STYK1, WTAP, SYNM, SMO, RPSA, CLDN3, UBE2M, UBA3, CASP10, OGG1, RPS6KA1, TFF2,
FLOT1, ETS1, BIRC5, IL32, AHR, PDCD4, HPGD, CCL15, RAP1A, TFF3, COPS5, NEK8, CDK5, ANXA8L1, GLI1, CKS2, EIF2AK3, IFNA1, GNAT3, MIR25, AHCY, SSX4B, SSX4, SCG3, METAP2,
UBE2S, STK3, DCXR, FHIT, SCGB2A1, MIR19A, HAVCR1, S100A6, STK26, CXCL12, NEK2, DCK, GRN, LAMB3, MAGEA3, MMP28, GLI2, CDKN1A, CDO1, UPRT, S100A2, ECM1, PYCARD, ICOSLG, PPARD,
PRDM2, CRYZ, DCLK1, ERBB2, BCL2L11, CASP7, LOXL2, GUCY2C, PCCA, NPR1, PPP1R15A, TLK1, RGMB, EBAG9, S100A11, PBK, PTPRJ, CD274, TNFRSF1A, DIABLO, PDGFD, F2RL1, ZFYVE9, SUZ12, SLC7A5,
AREG, SEMG1, BBC3, RECK, PRDX1, MAPK8, SERPINE1, NHERF2, LGALS3, TBX1, DMBT1, HPD, LCN2, CYP24A1, MTNR1A, RBX1, FOXA3, CYP3A7, NID2, CXCL8, STIP1, MIR221, S1PR2, FGFR4, PRDX2,
CYP2R1, ROCK2, SLC9A5, RAPGEF4, SLC9A6, DAPK1, EXT1, CLOCK, RDX, TECR, CD163, PTEN, NPY1R, LGALS1, TCF4, MESP1, CITED1, SHANK3, LGR5, FKBP2, GPC3, CTSH, SLC34A2, AQP5, LAMA5,
NFIB, CEBPB, PPARG, NFIA, CPS1, TNFRSF10B, FTL, FTH1, HMOX1, MUC4, CEACAM6, MSN, TERT, PRKN, MIR17, CLDN4, SH2D3A, MDK, PTPN3, CKS1B, EIF3A, WNT5A, EPHA5, AQP3, JUN
